spondyloepimetaphyseal dysplasia, Strudwick type
Rattus norvegicus, Rat Genome Database disease ontology annotations

A spondyloepimetaphyseal dysplasia that has material basis in mutations in the COL2A1 gene which results in short stature and multiple skeletal abnormalities (lordosis, scoliosis, flattened vertebrae, pectus carinatum, coxa vara, clubfoot, and abnormal epiphyses or metaphyses).

Identifier: DOID:0080028
Synonyms: dappled metaphysis syndrome; SED Strudwick; SEMDC; SEMD, Strudwick type; SEMDSTWK; SMED, Strudwick type
Parent terms: is a autosomal dominant disease; is a spondyloepimetaphyseal dysplasia; is a syndrome
Evidence codes: ISO sequence orthology

Genes annotated directly (1):
- Col2a1 (collagen type II alpha 1 chain): ISO from CTD; ISO from OMIM; ISO from ClinVar PMID:12429249; 1 more
